# heteromeric SMAD protein complex (GO:0071144)

Organism: Homo sapiens
Source: miEAA, GO Annotations indirect mature

microRNAs (340):
hsa-miR-888-5p, hsa-miR-1266-3p, hsa-miR-143-3p, hsa-miR-4501, hsa-miR-206, hsa-miR-548o-5p, hsa-miR-6883-5p, hsa-miR-154-5p, hsa-miR-30c-1-3p, hsa-miR-646, hsa-miR-7106-5p, hsa-miR-4524a-5p, hsa-miR-520g-3p, hsa-miR-6892-3p, hsa-miR-106a-3p, hsa-let-7f-2-3p, hsa-miR-4502, hsa-miR-616-5p, hsa-miR-31-5p, hsa-miR-155-5p, hsa-miR-145-5p, hsa-miR-503-3p, hsa-miR-548ab, hsa-miR-4789-5p, hsa-miR-526b-3p,
hsa-miR-606, hsa-miR-142-5p, hsa-miR-5585-3p, hsa-miR-708-5p, hsa-miR-4728-5p, hsa-miR-98-3p, hsa-miR-4252, hsa-miR-3689c, hsa-miR-452-5p, hsa-miR-7152-5p, hsa-miR-548p, hsa-miR-548j-5p, hsa-miR-1228-3p, hsa-miR-5582-3p, hsa-miR-551b-5p, hsa-miR-193b-3p, hsa-miR-300, hsa-miR-548av-3p, hsa-miR-29b-1-5p, hsa-miR-6501-5p, hsa-miR-495-5p, hsa-miR-19a-3p, hsa-miR-548c-3p, hsa-miR-3658, hsa-miR-30a-5p,
hsa-miR-4528, hsa-miR-93-5p, hsa-miR-449b-5p, hsa-miR-3661, hsa-miR-361-5p, hsa-miR-203a-3p, hsa-miR-1304-5p, hsa-miR-4668-5p, hsa-miR-222-3p, hsa-miR-18a-5p, hsa-miR-3666, hsa-miR-92a-3p, hsa-miR-890, hsa-miR-217-5p, hsa-miR-5701, hsa-miR-4477a, hsa-miR-6086, hsa-miR-329-5p, hsa-miR-32-5p, hsa-miR-8062, hsa-miR-4649-3p, hsa-miR-7856-5p, hsa-miR-3529-3p, hsa-miR-130a-3p, hsa-miR-519b-3p,
hsa-miR-17-5p, hsa-miR-16-5p, hsa-miR-548aw, hsa-miR-301a-3p, hsa-miR-26a-5p, hsa-miR-19b-3p, hsa-miR-18a-3p, hsa-miR-30b-3p, hsa-miR-548y, hsa-miR-4766-3p, hsa-miR-766-5p, hsa-miR-548az-5p, hsa-miR-223-5p, hsa-miR-26b-5p, hsa-miR-4290, hsa-miR-519c-3p, hsa-miR-6779-5p, hsa-miR-6893-5p, hsa-miR-510-5p, hsa-miR-30c-2-3p, hsa-miR-6715b-3p, hsa-miR-665, hsa-miR-519d-3p, hsa-miR-4722-5p, hsa-miR-3613-3p,
hsa-miR-548c-5p, hsa-miR-21-3p, hsa-miR-373-5p, hsa-miR-362-3p, hsa-miR-4511, hsa-miR-3929, hsa-miR-181a-5p, hsa-miR-595, hsa-miR-6731-3p, hsa-miR-657, hsa-miR-186-5p, hsa-miR-3118, hsa-miR-653-5p, hsa-miR-675-3p, hsa-miR-183-5p, hsa-miR-1260b, hsa-miR-7108-5p, hsa-miR-5702, hsa-miR-1185-2-3p, hsa-miR-6808-5p, hsa-miR-15b-5p, hsa-miR-6891-3p, hsa-miR-21-5p, hsa-miR-15a-5p, hsa-miR-144-5p,
hsa-miR-1238-3p, hsa-miR-573, hsa-miR-4691-5p, hsa-miR-34c-5p, hsa-miR-544a, hsa-miR-642a-5p, hsa-miR-135a-5p, hsa-miR-27a-3p, hsa-miR-548aj-5p, hsa-miR-940, hsa-miR-944, hsa-miR-1267, hsa-miR-18b-5p, hsa-miR-3616-5p, hsa-miR-485-5p, hsa-miR-3117-3p, hsa-miR-146a-5p, hsa-miR-371a-5p, hsa-miR-6715a-3p, hsa-miR-421, hsa-miR-548ae-5p, hsa-miR-5089-3p, hsa-miR-302a-5p, hsa-miR-106b-5p, hsa-miR-30c-5p,
hsa-miR-6788-5p, hsa-miR-4795-5p, hsa-miR-6792-3p, hsa-miR-1185-1-3p, hsa-miR-548a-5p, hsa-miR-103a-3p, hsa-miR-548d-5p, hsa-miR-128-3p, hsa-miR-6749-3p, hsa-miR-4296, hsa-miR-548as-5p, hsa-miR-33a-3p, hsa-miR-1468-3p, hsa-miR-511-3p, hsa-miR-2052, hsa-miR-449a, hsa-miR-3689b-3p, hsa-miR-624-3p, hsa-let-7b-3p, hsa-miR-454-3p, hsa-let-7a-3p, hsa-miR-520h, hsa-miR-505-3p, hsa-miR-4668-3p, hsa-miR-132-3p,
hsa-miR-548l, hsa-miR-6832-3p, hsa-miR-2115-3p, hsa-miR-6072, hsa-miR-5690, hsa-miR-3659, hsa-miR-204-5p, hsa-miR-937-5p, hsa-miR-188-5p, hsa-miR-148a-3p, hsa-miR-27b-3p, hsa-miR-125b-5p, hsa-miR-323a-3p, hsa-miR-548x-5p, hsa-miR-199a-5p, hsa-miR-211-5p, hsa-miR-548t-5p, hsa-miR-200a-3p, hsa-miR-3133, hsa-miR-196a-3p, hsa-miR-20a-5p, hsa-miR-7160-5p, hsa-miR-374a-3p, hsa-miR-106a-5p, hsa-miR-4799-5p,
hsa-miR-1277-5p, hsa-miR-23b-5p, hsa-miR-185-5p, hsa-miR-299-3p, hsa-miR-92b-3p, hsa-miR-4775, hsa-miR-1244, hsa-let-7g-5p, hsa-miR-548ad-5p, hsa-miR-149-3p, hsa-miR-30d-5p, hsa-miR-652-3p, hsa-miR-6744-3p, hsa-miR-590-5p, hsa-miR-497-5p, hsa-miR-1273h-5p, hsa-miR-4478, hsa-miR-34a-3p, hsa-miR-30b-5p, hsa-miR-4783-5p, hsa-miR-548au-5p, hsa-miR-548g-5p, hsa-miR-192-3p, hsa-miR-548g-3p, hsa-miR-574-5p,
hsa-miR-631, hsa-miR-548a-3p, hsa-miR-335-5p, hsa-miR-374b-3p, hsa-miR-670-3p, hsa-miR-6889-3p, hsa-miR-548ap-5p, hsa-miR-6780a-5p, hsa-miR-144-3p, hsa-miR-663b, hsa-miR-548w, hsa-miR-122b-3p, hsa-miR-545-3p, hsa-miR-135b-5p, hsa-let-7c-5p, hsa-miR-425-5p, hsa-miR-34a-5p, hsa-miR-6838-5p, hsa-miR-195-5p, hsa-miR-3692-3p, hsa-miR-491-5p, hsa-miR-372-5p, hsa-miR-371b-5p, hsa-miR-548k, hsa-miR-6881-3p,
hsa-miR-616-3p, hsa-miR-548bb-5p, hsa-miR-4279, hsa-miR-4666a-3p, hsa-miR-190a-3p, hsa-miR-98-5p, hsa-miR-301b-3p, hsa-miR-130b-3p, hsa-miR-8054, hsa-miR-486-5p, hsa-miR-574-3p, hsa-miR-1827, hsa-miR-6735-3p, hsa-miR-5011-5p, hsa-miR-4322, hsa-miR-4265, hsa-miR-6884-5p, hsa-miR-377-5p, hsa-miR-877-3p, hsa-miR-6799-5p, hsa-miR-548ar-5p, hsa-miR-6867-5p, hsa-let-7f-1-3p, hsa-miR-4768-3p, hsa-miR-548aq-5p,
hsa-miR-145-3p, hsa-miR-4685-3p, hsa-miR-224-5p, hsa-miR-6721-5p, hsa-miR-548f-5p, hsa-miR-548ay-5p, hsa-miR-4433a-3p, hsa-miR-6820-3p, hsa-miR-503-5p, hsa-miR-559, hsa-miR-4524b-5p, hsa-miR-424-5p, hsa-miR-125a-5p, hsa-miR-5680, hsa-miR-20b-5p, hsa-miR-216a-5p, hsa-miR-483-3p, hsa-miR-205-5p, hsa-miR-548b-5p, hsa-miR-2276-5p, hsa-miR-3124-3p, hsa-miR-3164, hsa-miR-212-3p, hsa-miR-548ak, hsa-miR-933,
hsa-miR-887-5p, hsa-miR-548av-5p, hsa-miR-548h-5p, hsa-miR-4295, hsa-miR-8055, hsa-miR-124-3p, hsa-miR-548am-5p, hsa-miR-182-5p, hsa-miR-513a-5p, hsa-miR-655-5p, hsa-miR-644a, hsa-miR-1324, hsa-miR-1305, hsa-miR-4469, hsa-miR-381-3p, hsa-miR-3664-3p, hsa-miR-519a-3p, hsa-miR-329-3p, hsa-miR-4287, hsa-miR-134-5p, hsa-miR-4757-5p, hsa-miR-8066, hsa-miR-376a-3p, hsa-miR-324-5p, hsa-miR-34b-3p,
hsa-miR-3689a-3p, hsa-miR-25-3p, hsa-miR-8485, hsa-miR-4736, hsa-miR-8076, hsa-miR-216b-5p, hsa-miR-23a-3p, hsa-miR-4742-3p, hsa-miR-6785-5p, hsa-miR-100-5p, hsa-miR-200b-3p, hsa-miR-3973, hsa-miR-548au-3p, hsa-miR-548i, hsa-miR-484
